Set: FOXP1-21924763
Species: Mus musculus
Database: Enrichr library ESCAPE
Study: PMID:21924763
Set type: gene sets from embryonic stem cell studies: binding targets, perturbation responses, interactions and screen hits
Resource: http://www.maayanlab.net/ESCAPE/

Up-regulated or higher (117):
- LOC100131199
- T (brachyury, T-box transcription factor T)
- Cbr3 (carbonyl reductase 3)
- LOC646127
- LOC100126447
- Nkx1-2 (NK1 homeobox 2)
- Gna14 (guanine nucleotide binding protein, alpha 14)
- Kcnmb1 (potassium large conductance calcium-activated channel, subfamily M, beta member 1)
- Gabrb2 (gamma-aminobutyric acid type A receptor subunit beta 2)
- Srpx2 (sushi-repeat-containing protein, X-linked 2)
- Col6a3 (collagen, type VI, alpha 3)
- Glb1l3 (galactosidase, beta 1 like 3)
- Fgg (fibrinogen gamma chain)
- C17ORF91
- Nt5e (5' nucleotidase, ecto)
- Epcam (epithelial cell adhesion molecule)
- Copz2 (coatomer protein complex, subunit zeta 2)
- Rhoj (ras homolog family member J)
- Gdf3 (growth differentiation factor 3)
- Tmt1a (thiol methyltransferase 1A1)
- Fabp5 (fatty acid binding protein 5, epidermal)
- Hhla1 (HERV-H LTR-associating 1)
- Slc35f3 (solute carrier family 35, member F3)
- Nr5a2 (nuclear receptor subfamily 5, group A, member 2)
- MGC87042
- Cripto (cripto, EGF-CFC family member)
- Tgfb2 (transforming growth factor, beta 2)
- C13ORF15
- Bdkrb2 (bradykinin receptor, beta 2)
- Clec3a (C-type lectin domain family 3, member a)
- Abhd12b (abhydrolase domain containing 12B)
- LOC100287982
- Rbm47 (RNA binding motif protein 47)
- Gp1bb (glycoprotein Ib, beta polypeptide)
- Hoxc6 (homeobox C6)
- Npr3 (natriuretic peptide receptor 3)
- Dcn (decorin)
- Shh (sonic hedgehog signaling molecule)
- Plxna4 (plexin A4)
- MXRA5
- Stmn4 (stathmin-like 4)
- Ncr1 (natural cytotoxicity triggering receptor 1)
- C1ORF61
- C15ORF2
- LOC728034
- LOC100287245
- C3ORF32
- Trim36 (tripartite motif-containing 36)
- LOC100288009
- Foxc1 (forkhead box C1)
- Tbx5 (T-box 5)
- Fgf17 (fibroblast growth factor 17)
- HMP19
- LOC338756
- Cntn2 (contactin 2)
- LOC729739
- Nanog (Nanog homeobox)
- Naaa (N-acylethanolamine acid amidase)
- Cacna2d1 (calcium channel, voltage-dependent, alpha2/delta subunit 1)
- Chodl (chondrolectin)
- SCARNA9L
- Wnt3 (WNT family member 3)
- C5ORF55
- LOC100292758
- Fgf8 (fibroblast growth factor 8)
- Actg2 (actin, gamma 2, smooth muscle, enteric)
- Gsc (goosecoid homeobox)
- Col8a1 (collagen, type VIII, alpha 1)
- Smarca2 (SWI/SNF related BAF chromatin remodeling complex subunit ATPase 2)
- Mmp13 (matrix metallopeptidase 13)
- Spock3 (sparc/osteonectin, cwcv and kazal-like domains proteoglycan 3)
- Cer1 (cerberus 1, DAN family BMP antagonist)
- Mmp10 (matrix metallopeptidase 10)
- Col3a1 (collagen, type III, alpha 1)
- Snord107 (small nucleolar RNA, C/D box 107)
- LOC100287976
- LOC100130289
- Gdnf (glial cell line derived neurotrophic factor)
- ANXA2P1
- Fgf4 (fibroblast growth factor 4)
- Bcl2l14 (BCL2 like 14)
- LOC729255
- A2m (alpha-2-macroglobulin)
- Tdgf1-ps2 (teratocarcinoma-derived growth factor, pseudogene 2)
- Lefty2 (left-right determination factor 2)
- Mpzl3 (myelin protein zero-like 3)
- Igfbp7 (insulin-like growth factor binding protein 7)
- Adamts15 (ADAM metallopeptidase with thrombospondin type 1 motif 15)
- Hnmt (histamine N-methyltransferase)
- Plscr4 (phospholipid scramblase 4)
- Runx1 (runt related transcription factor 1)
- C2ORF80
- LOC728323
- Timp4 (tissue inhibitor of metalloproteinase 4)
- Nppa (natriuretic peptide type A)
- Pgam1 (phosphoglycerate mutase 1)
- Itga11 (integrin alpha 11)
- Mpped2 (metallophosphoesterase domain containing 2)
- ARHGEF35
- MT1H
- Eomes (eomesodermin)
- Nodal (nodal growth differentiation factor)
- Samd3 (sterile alpha motif domain containing 3)
- Nts (neurotensin)
- TERF1P3
- Cpt1a (carnitine palmitoyltransferase 1a, liver)
- Mixl1 (Mix paired-like homeobox)
- Tacr1 (tachykinin receptor 1)
- Bicc1 (BicC family RNA binding protein 1)
- Terf1 (telomeric repeat binding factor 1)
- Pcsk1n (proprotein convertase subtilisin/kexin type 1 inhibitor)
- Vstm2b (V-set and transmembrane domain containing 2B)
- Lefty1 (left right determination factor 1)
- Th (tyrosine hydroxylase)
- Ak3 (adenylate kinase 3)
- LOC100133829
- Mir9-2 (microRNA 9-2)

Down-regulated or lower (429):
Aatk, Actc1, Actn3, Adamts2, Adcyap1r1, Adgrg3, Adrb2, Agbl2, Ahnak, Aifm3, Alppl2, Ankrd33b, Anxa1, Apom, Aqp1, Arhgef4, Arrdc4, Asb9, Asgr1, Astn2, Atg16l2, Atp6v1b1, AZU1, Batf2, Bcl6,
Bik, Bmp5, Boc, Btbd17, C10ORF105, C10ORF140, C11ORF70, C11ORF87, C16ORF86, C22ORF15, C2ORF81, C4ORF39, C6ORF118, C6ORF126, C6ORF147, Cacna1f, Cadm2, Calb2, Caly, Camk1g, Carns1, CATSPER2P1, Cby3, CCDC163P, Ccdc183,
Ccdc81, Cd52, Cd70, Cd74, Cdh23, Cdh5, Cdh9, Cdhr5, Cdk20, Cend1, Chrd, Cimap1b, Cimip2b, Cited2, Clcnka, Clcnkb, Cldn16, Cldn3, Cldn4, Cldn5, Clec10a, Clec18a, CLEC18B, CLEC18C, CLEC19A,
Clec2l, Clstn2, Cmtm5, Colgalt2, Coro6, Cox6b2, Coxfa4l2, Cpz, Crabp1, Crb2, Crip1, Cryba4, Cuzd1, Cyp26b1, Cyp26c1, Cyp46a1, Dazl, Dbx1, Ddit4, Ddn, Dennd6b, Dgki, Dhdh, Dkkl1, Dlk1,
Dll1, Dmbx1, Dnai1, Dqx1, Drd4, ECEL1P2, Edn1, Efna1, EGFEM1P, Egr1, Elfn2, Ern2, EXD3, Fam107a, Fam131c, FAM183A, Fam47e, Fat2, Fbxl9, Fer1l4, Fezf1, Fgf3, Fgfr3, Fhod3, Fibcd1,
Fjx1, FLJ30403, FLJ38717, FLJ45244, Flt3l, Foxo6, Frmd3, Frmpd3, Fsd1l, Ftcd, Galp, Gas1, Gata2, Gper1, Gpld1, Gpr135, Gpr153, Gpr162, Gpr20, Greb1l, Grin2b, Grin3b, Grm3, H19, Hand1,
Hapln2, Hck, HES4, Hes5, Hesx1, Heyl, HLA-DMA, Hmgcll1, Hsbp1l1, HSD11B1L, Hspb2, Htr1a, Icam5, Ido1, Ids, Idua, Ier5l, Igf2, Ildr2, INS-IGF2, Insl3, Ip6k3, Irx1, Irx5, Jph2,
Kcna5, Kcnc3, Kcnf1, Kcnip1, Kcnk10, Kif17, Kif19a, Klhdc8a, Klk10, Klk14, Klk6, Klk8, Krt7, Lcn15, Ldhd, Lfng, Lgals1, Lgr6, Lhx5, Lix1, Lmo1, Lmx1a, LOC100128460, LOC100129461, LOC100129503,
LOC100129538, LOC100129826, LOC100129890, LOC100130097, LOC100130128, LOC100130673, LOC100130856, LOC100130921, LOC100131009, LOC100131124, LOC100131244, LOC100131546, LOC100131635, LOC100131908, LOC100132649, LOC100132848, LOC100133111, LOC100133545, LOC100287077, LOC100287104, LOC100287148, LOC100287294, LOC100287308, LOC100287740, LOC100288644,
LOC100288786, LOC100289171, LOC100289187, LOC100289200, LOC100289284, LOC100289311, LOC100289389, LOC100289433, LOC100289598, LOC100290340, LOC100291054, LOC100291509, LOC100291552, LOC100291765, LOC100291878, LOC100292175, LOC100292701, LOC100293842, LOC100294417, LOC126987, LOC146429, LOC343052, LOC388210, LOC388588, LOC389332,
LOC390251, LOC390595, LOC390937, LOC400043, LOC402269, LOC645781, LOC728054, LOC728210, LOC728485, LOC730202, Lratd2, Lrp2, Lrrc15, Lrrc4b, Lrrc4c, Lrrc56, Lsp1, Maf, Map2, Matk, Mb, Metrn, Mettl27, Mfng, MGC16703,
Mlxipl, Morn3, Mustn1, Mxd4, Myo15b, Myocd, Myoz1, Nccrp1, Nfkbiz, Ngef, Ngfr, Nid2, Nipal4, Nog, Nos1, Nos2, Nptx1, Nptx2, Nrg1, Nrp2, Nrtn, Ntf3, Optc, Otof, P2rx5,
P2rx6, Padi3, Pamr1, Papln, Pax3, Pcdh8, Pdgfb, Pdgfrb, Pdyn, Pgam2, Phox2a, Phyhip, Pipox, Pkd1l2, Pkdcc, PLAC2, Pnck, Podnl1, Pou4f1, Pram1, Prap1, Prmt8, Proc, Prom2, Prr7,
Prrt2, Ptgds, Ptges, Ptgs1, Ptk6, Ptpn3, PTPRVP, Pvalb, Rarb, Rasa4, Rasgef1c, Rasip1, Rfx2, Rhbdl1, Rhpn1, RPL31P11, Rprml, Rras, Rsph9, Rspo2, Rtbdn, S100a1, S100a14, S100a3, Sbk2,
Sdk2, Sema3b, Sema5b, SERPINA1, Serpina1f, Serpinf2, Sesn3, Sez6, Sfrp4, Sgca, Sgk2, Shc2, Shisa4, Six3, Slc15a3, Slc16a11, Slc17a7, Slc34a2, Slc38a3, Smoc1, Snai2, Snx32, Sorcs1, Sost, Sox1,
Sox21, Sox2ot, Sox3, Sox5, Sspo, Stard5, Stk32c, Stoml3, Sytl5, Tamalin, Tbx6, Tekt2, Tesc, Tfap2a, Tfap2e, Tie1, Tmem119, Tmem130, Tmem190, Tmem221, Tmem278, Tmem54, Tnfrsf13c, Tnfrsf19, Tnfrsf25,
TNFRSF6B, Tnn, Tnnt3, Tnxb, Trpc6, Tshz2, Tspoap1, Ttc21a, Ttll6, Ttyh1, Ttyh2, Txnip, Tymp, Ucn, Unkl, Ush1c, Vasn, Vgll3, Vipr2, Vstm2l, Wdr54, Wfikkn1, Wif1, Wnt1, Wnt4,
Wnt7b, Wnt8a, Yjefn3, Zbtb16
